# TCF23 (transcription factor 23)

Organism: Homo sapiens
Source: ChEA3 tissue library, liver
Content: genes co-expressed with the factor in samples of this tissue

Co-expressed genes (300):
RP11-307A17.2, MRPS17P1, RP11-648O15.1, OR7D2, RPS6KA5, ZNF8, MORN3, ZNF556, NANOG, AC073065.3, AL049794.1, NPFFR1, CYP4F8, ZNF713, ZNF554, PCDHGA8, TRMT10B, ASB18, C2orf81, IZUMO2, IZUMO1, CCDC122, ZNF793, ZBTB8B, SLC9A4,
RP11-586D19.1, KCNA7, TMEM236, SLC35E3, CHST6, SPINK9, NOS1, ZBTB8A, DDX25, EIF3EP2, BCAS4, RP11-809N15.3, RP11-229P13.2, MYCBPAP, ZNF101, RP11-169L17.3, DRAXIN, RP11-570L14.1, RNFT2, NEK5, SLC24A4, RP11-270M14.1, KLK2, DOCK8-AS1, MGAT4C,
PNLIPRP1, CTD-2521M24.4, SAG, KIR3DX1, C3orf70, RP5-1000K24.2, REXO1L1P, PDZD7, ZNF506, PPP5D1P, CFAP97D1, MTCO1P25, HRH4, MCF2L2, P2RX5-TAX1BP3, LRRC74B, ZNF716, ZNF99, SLC52A1, OLA1P2, TERB1, SLC19A4P, PLA2G2C, CACNG8, RP4-701O16.5,
RP11-124D2.7, RPS20P22, ZNF843, CTRC, FAM227A, OR4A14P, CIMIP5, SLC24A2, RP11-390M11.1, AC016712.1, TSPAN10, ELOCP33, PLEKHA3, ATG10, LRRC57, WDR17, ADGRD2, NOS2P3, ART3, ASTN2, ADCY2, RP11-153M7.3, HTN1, HMGB1P39, AC074019.2,
OPHN1, SLC36A2, SSBP2, ZNF665, RP5-961K14.2, CCL22, GSG1, RP11-624J6.2, ZNF382, CCDC30, EYS, DUSP28, WBP2NL, HAP1, DMBT1L1, RPL21P135, AP4S1, ZNF726, TMEM213, OPRD1, YWHAQP5, PSPN, ZBTB3, RP11-44D5.1, ZNF829,
ATP1A4, GRAMD4P3, SCN3B, SCYL3, MDS2, PCSK2, RP11-382D8.5, SLC7A14, RP11-2I17.1, SPIB, CHST12, AC009967.3, ORC4, PRND, GABPB2, RPS6P20, RP11-386I23.1, DDX50P1, RP11-77H9.1, RBM22P2, ADAMTSL3, RP11-454F8.2, TSLIG3C, LDHAL6CP, MTRFR,
AGBL1, ZBTB7C, HELB, ATAD3C, WDR31, RP11-24B13.2, DISP2, TLL2, RNF222, RFTN2, AP006285.1, AP006285.2, RP11-402K9.1, IGHVII-30-43, RP11-820K3.3, AC004813.1, AC010287.1, CFAP107, RP11-804M7.1, C1orf167, ZNF681, RP11-15G8.1, PCDHA9, ACBD7, SLC14A2,
KLHL33, AC105339.1, PACRGL, KPNA5, AC007040.11, DMC1, LRTOMT, ZNF766, SPC25, TBC1D8B, C4orf36, ZNF568, PBOV1, FSIP2, RP11-791G16.2, VENTXP4, MAB21L3, AC017081.1, AC017081.3, PGM5P2, ZNF283, CYP27C1, RP1L1, KRTAP9-6, ZNF347,
RP11-111M22.2, PINLYP, ZIM3, AC019109.1, RGMA, CTB-134H23.3, ADAM3A, MYT1L, BNIP3P28, ZC3H12D, GUSBP3, AC110926.4, ZBTB25, SEC14L6, CFAP251, ZNF483, AC073551.1, DACT3, CTD-2651B20.2, AGO3, POLN, TSSC2, CSTPP1, ATP9B, POU5F1B,
SFT2D2, PRXL2C, PCDHA4, MOBP, OLA1P3, MIPOL1, KLKP1, PAAF1, GSTO2, ZNF595, RP11-583F2.1, METTL2B, UQCRHL, HTN3, TMEM78, DNAAF1, TLCD3B, LRRC36, ORC6, CRLF3, RP11-484L7.1, ST8SIA5, FAM221A, AC010886.2, EFCAB10,
LAMP5, RP11-627D16.2, LRRD1, NOPCHAP1, NOTO, MEIOC, AL023806.1, SLC60A2, PCBD2, SPATA31A7, RP3-499B10.3, NEDD4, KCNC4, C8orf34, AL354828.2, RP11-730A19.5, VPS53, BNIP3P41, LINC02898, UTP11, RPS26P2, RPSAP36, GUSBP5, RASEF, SHISA9,
KCTD19, MYL10, PCDH11X, COL9A1, ODF2L, SLITRK5, KRTAP6-2, POLR2J3, FAM228B, HMGB1P3, GYG2P1, DMP1, GRM6, SHOC1, XKR9, CTC-539A10.7, NOX5, NACA4P, FAM241A, ZNF791, KIF6, SCIN, MPPED2, FTLP10, CTC-479C5.12
